# ATF3_K562_hg19_1 (part 2 of 2)

Organism: Homo sapiens
Source: Harmonizome dataset ENCODE Transcription Factor Binding Site Profiles
Set type: transcription factor binding site profile
Association: gene-transcription factor binding site profile associations by binding of transcription factor near transcription start site of gene in cell line
Measurement: transcription factor DNA-binding by ChIP-seq

Genes, continued:
MROH6, MRPL14, MRPL15, MRPL18, MRPL2, MRPL23, MRPL24, MRPL27, MRPL30, MRPL36, MRPL37, MRPL38, MRPL39, MRPL4, MRPL40, MRPL41, MRPL42, MRPL45, MRPL45P2, MRPL46, MRPL49, MRPL50, MRPL54, MRPL55, MRPL9,
MRPS11, MRPS14, MRPS15, MRPS16, MRPS17, MRPS18C, MRPS2, MRPS21, MRPS22, MRPS25, MRPS26, MRPS27, MRPS30, MRPS34, MRPS7, MRRF, MRTO4, MSH4, MSI2, MSL2, MSL3B, MSN, MSRA, MST1P2, MSTO1,
MSX1, MTCH1, MTCH2, MTDH, MTERF1, MTERF3, MTF1, MTFMT, MTFP1, MTFR2, MTG1, MTG2, MTHFD1L, MTHFD2, MTHFR, MTHFSD, MTM1, MTMR4, MTMR9, MTMR9LP, MTRES1, MTSS2, MTTP, MTX1, MTX2,
MUC1, MUL1, MUTYH, MVB12A, MVD, MVK, MXD1, MXRA7, MYBL1, MYDGF, MYEOV, MYH10, MYH16, MYL12A, MYL6B, MYO18A, MYO19, MYO9A, MYO9B, MZF1, MZT2A, MZT2B, N4BP1, NAA16, NAA30,
NAA38, NAA40, NAA50, NAA80, NAB2, NACC1, NACC2, NADK, NAE1, NAF1, NAGK, NAGLU, NAGPA, NALF1, NAMPT, NANP, NAP1L5, NAPA, NAPB, NAPG, NAPRT, NARF, NARS1, NAT10, NAT14,
NATD1, NBN, NBPF1, NBR1, NBR2, NCAPD3, NCAPG2, NCAPH, NCAPH2, NCBP1, NCBP2, NCKAP1, NCLN, NCOA3, NCOA5, NCOA6, NCR3LG1, NDC1, NDC80, NDE1, NDEL1, NDOR1, NDRG1, NDUFA10, NDUFA11,
NDUFA2, NDUFA3, NDUFA6, NDUFA7, NDUFAB1, NDUFAF3, NDUFAF5, NDUFB10, NDUFB2, NDUFB6, NDUFS5, NDUFS6, NDUFS7, NDUFV1, NDUFV3, NEAT1, NECAP1, NECTIN2, NEFH, NEK1, NEK2, NEK4, NELFA, NEMP1, NETO2,
NEU1, NEURL2, NEURL3, NEURL4, NEUROD1, NEUROG2, NF1, NF2, NFATC1, NFATC2, NFATC3, NFE2L2, NFIL3, NFIX, NFKBIA, NFKBIB, NFS1, NFX1, NFXL1, NFYA, NGDN, NHLRC3, NHLRC4, NHP2, NIBAN1,
NIFK, NIPA2, NIPAL3, NIPBL, NIPSNAP2, NISCH, NIT1, NKIRAS2, NKRF, NLN, NLRX1, NME2, NME3, NME4, NME6, NMNAT3, NMRAL1, NNT, NOA1, NOAZFP, NOB1, NOC4L, NOCT, NOL10, NOL6,
NOL7, NOL8, NOLC1, NOM1, NOP10, NOP14, NOP56, NOP9, NOS3, NOTUM, NOXA1, NPAS4, NPHP1, NPL, NPLOC4, NPM1, NPM3, NPRL2, NPRL3, NPTN, NPTX1, NPY1R, NR1D1, NR1D2, NR2C2,
NR2C2AP, NR3C2, NR4A2, NR4A3, NR6A1, NRARP, NRAS, NRBF2, NRDC, NRN1, NRROS, NSD2, NSD3, NSMCE2, NSMCE3, NSMF, NSUN2, NSUN4, NSUN5, NSUN6, NT5C, NT5DC2, NT5DC3, NT5M, NTAN1,
NTHL1, NTMT1, NTRK1, NUAK2, NUB1, NUBP2, NUBPL, NUCLEOLIN, NUDCD1, NUDCD3, NUDT13, NUDT14, NUDT17, NUDT19, NUDT9, NUFIP1, NUMA1, NUP133, NUP153, NUP155, NUP160, NUP188, NUP210, NUP214, NUP37,
NUP42, NUP50, NUP54, NUP62CL, NUP93, NUP98, NUS1, NUTF2, NVL, NXF1, NXT2, NYAP1, OARD1, OAZ1, OAZ3, OC90, OCIAD1, ODAD1, ODAD4, ODC1, ODR4, OFD1, OGA, OGDH, OGDHL,
OGFOD2, OLA1, OLFM2, OLMALINC, OMA1, OPA3, OPN3, OR2A14, OR2L13, OR8G2P, ORAI1, ORAI2, ORC1, ORC6, ORMDL3, OSBP, OSBPL1A, OSBPL2, OSBPL7, OSBPL8, OSCAR, OSER1, OSGEP, OSGEPL1, OSGIN1,
OSGIN2, OSTM1, OTOAP1, OTOP2, OTUD1, OTUD3, OTUD6B, OTULIN, OXCT1, OXNAD1, OXR1, OXTR, P2RX6, P2RX6P, P3H3, P4HA1, P4HB, P4HTM, PA2G4, PABIR1, PABIR3, PABPC1, PABPN1, PACC1, PACRG,
PACRGL, PACSIN1, PAFAH1B2, PAFAH2, PAGE4, PAGE5, PAGR1, PAICS, PAIP1, PAIP2, PAK1, PAK1IP1, PALB2, PALD1, PALS1, PAN2, PANK3, PANK4, PANX1, PAQR3, PAQR8, PARD6A, PARD6B, PARN, PARP12,
PARP2, PARP4, PARP6, PARPBP, PASK, PATL1, PATZ1, PBLD, PBRM1, PBXIP1, PC, PCBD2, PCBP1, PCBP1-AS1, PCBP2, PCCB, PCDH12, PCED1A, PCGF1, PCGF2, PCID2, PCIF1, PCM1, PCMT1, PCNA-AS1,
PCNT, PCNX1, PCNX4, PCOTH, PCSK4, PCYT2, PDAP1, PDCD6, PDCD6IP, PDCD7, PDCL3, PDE12, PDE4A, PDE6D, PDE7A, PDE8A, PDHA1, PDHX, PDIA4, PDIK1L, PDK2, PDP1, PDPK1, PDPR, PDRG1,
PDS5A, PDSS2, PDX1, PDXDC1, PDXK, PECR, PEF1, PELI3, PELP1, PEMT, PEPD, PER1, PER2, PER3, PERP, PES1, PET100, PET117, PEX10, PEX11B, PEX11G, PEX12, PEX26, PEX3, PEX7,
PFAS, PFDN1, PFDN2, PFKFB2, PFN1, PGAM1, PGAP2, PGAP4, PGAP6, PGBD4, PGCKA1, PGM2L1, PGP, PGPEP1, PGRMC1, PGRMC2, PGS1, PHAF1, PHAX, PHB1, PHB2, PHC3, PHF1, PHF10, PHF12,
PHF13, PHF19, PHF20, PHF20L1, PHF23, PHF5A, PHF6, PHF7, PHF8, PHKB, PHKG2, PHLDA2, PHLPP1, PHOSPHO2, PHOSPHO2-KLHL23, PI4K2B, PI4KA, PIAS2, PIAS4, PICALM, PIDD1, PIERCE1, PIEZO1, PIGA, PIGC,
PIGG, PIGK, PIGO, PIGP, PIGR, PIGT, PIGU, PIGW, PIGZ, PIH1D1, PIK3R4, PIM2, PIN1, PINK1, PINX1, PIP4K2A, PIP4K2C, PIP4P1, PIP5K1A, PIP5KL1, PITHD1, PITPNA, PITPNB, PITPNC1, PJVK,
PKD1, PKD2L2, PKIB, PKM, PKMYT1, PKN1, PKN2, PKN3, PKNOX1, PKP3, PLA2G12A, PLA2G4C, PLA2G4F, PLA2G6, PLAA, PLAAT2, PLAGL1, PLAGL2, PLBD1, PLBD2, PLCB3, PLCD3, PLCG1, PLCG2, PLD3,
PLD6, PLEKHA1, PLEKHA6, PLEKHA8, PLEKHB2, PLEKHF1, PLEKHG2, PLEKHG4, PLEKHH3, PLEKHJ1, PLEKHM2, PLIN2, PLK3, PLK4, PLPP2, PLRG1, PLTP, PLXDC1, PLXNB3, PMS2, PMVK, PNKD, PNKP, PNMA1, PNMA8A,
PNMT, PNO1, PNPLA4, PNPLA6, PNPLA7, PNPLA8, PNPO, PNRC1, PNRC2, POC1A, POC5, PODXL2, POFUT1, POFUT2, POFUT4, POGK, POGLUT2, POGLUT3, POLA1, POLA2, POLB, POLD2, POLD4, POLDIP2, POLE3,
POLH, POLK, POLL, POLR1A, POLR1B, POLR1D, POLR1E, POLR1F, POLR1G, POLR1H, POLR2B, POLR2D, POLR2F, POLR2G, POLR2I, POLR2J2, POLR2J3, POLR2K, POLR2M, POLR3A, POLR3C, POLR3D, POLR3E, POLR3F, POLRMT,
POMGNT2, POP1, POP4, POP7, POR, POT1, POTEA, POU2F1, POU3F1, PPA1, PPA2, PPAN, PPAN-P2RY11, PPARGC1B, PPAT, PPFIA1, PPFIA3, PPFIBP2, PPHLN1, PPIF, PPIG, PPIL2, PPIL4, PPM1F, PPM1H,
PPME1, PPP1CB, PPP1R12B, PPP1R12C, PPP1R13L, PPP1R14A, PPP1R14B, PPP1R14D, PPP1R15B, PPP1R27, PPP1R35, PPP1R3D, PPP1R3E, PPP1R42, PPP1R7, PPP2CA, PPP2R3B, PPP2R3C, PPP2R5B, PPP3R1, PPP4C, PPP4R1L, PPP4R3A, PPP5C, PPP6C,
PPRC1, PPT1, PPWD1, PRAME, PRC1, PRCC, PRDM4, PRDX1, PRDX3, PRDX4, PRDX5, PRDX6, PREB, PRECSIT, PRELID1, PRELID2, PRELID3B, PREP, PRICKLE3, PRIM1, PRKAA1, PRKAB2, PRKACB, PRKAG1, PRKAR1A,
PRKAR1B, PRKAR2B, PRKCA, PRKCE, PRKDC, PRKN, PRKRA, PRKRIP1, PRMT1, PRMT2, PRMT2IP, PRMT3, PRMT6, PRMT7, PRMT9, PROKR1, PRORP, PROSER1, PROSER3, PRPF19, PRPF3, PRPF31, PRPF38A, PRPF39, PRPF6,
PRPSAP2, PRR11, PRR13, PRR14, PRR16, PRRC1, PRRC2C, PRSS27, PRSS38, PRSS42P, PRSS50, PRSS8, PRXL2B, PRXL2C, PSAP, PSEN2, PSENEN, PSIP1, PSKH1, PSMA3-AS1, PSMA4, PSMA7, PSMB1, PSMB10, PSMB2,
PSMB6, PSMB7, PSMC2, PSMC3IP, PSMD10, PSMD13, PSMD6, PSMD8, PSMD9, PSME3, PSME3IP1, PSMG1, PSTK, PTBP1, PTBP3, PTCD2, PTCD3, PTDSS1, PTDSS2, PTEN, PTGES2, PTGES3, PTH2, PTK2, PTMA,
PTOV1, PTP4A1, PTP4A2, PTPA, PTPDC1, PTPN11, PTPN2, PTPN21, PTPN23, PTPRM, PTPRS, PTPRU, PTRH1, PUF60, PUM3, PURA, PURB, PURG, PUS1, PUS3, PUS7, PUSL1, PVRIG, PWP1, PXN,
PXT1, PYCR1, PYCR2, PYGO2, QKI, QRFP, QRICH1, QSOX1, QSOX2, QTGAL, QTMAN, QTRT1, QTRT2, R3HCC1, R3HCC1L, RAB11B, RAB11FIP1, RAB11FIP5, RAB13, RAB1A, RAB21, RAB22A, RAB24, RAB26, RAB28,
RAB29, RAB2A, RAB30, RAB31, RAB32, RAB34, RAB35, RAB36, RAB39A, RAB3A, RAB3GAP2, RAB3IL1, RAB42, RAB4A, RAB4B, RAB4B-EGLN2, RAB5A, RAB5IF, RAB7A, RAB8A, RAB8B, RABAC1, RABEP1, RABEPK, RABGAP1,
RABGEF1, RABL3, RABL6, RACGAP1, RAD17, RAD18, RAD21, RAD21-AS1, RAD21L1, RAD23A, RAD23B, RAD50, RAD51C, RAD51D, RAD51L3-RFFL, RAD52, RAD54L, RAD9A, RADIL, RAE1, RAET1K, RAI14, RALBP1, RALGAPA1, RALGAPA2,
RALGAPB, RALGDS, RAN, RANBP1, RANBP10, RANBP2, RANBP6, RANGAP1, RAP1GAP, RAP2A, RAPGEF3, RAPGEF6, RAPH1, RARG, RASAL1, RASIP1, RB1CC1, RBAK, RBAK-RBAKDN, RBBP4, RBBP5, RBBP6, RBBP7, RBBP8, RBL1,
RBM15, RBM15B, RBM17, RBM18, RBM19, RBM22, RBM23, RBM25, RBM33, RBM39, RBM42, RBM45, RBM4B, RBM6, RBM8A, RBMX2, RBMXL1, RBP5, RBX1, RC3H2, RCAN1, RCBTB1, RCC1L, RCC2, RCCD1,
RCE1, RCHY1, RCOR3, RDH14, RECQL4, RECQL5, REEP3, REEP4, REEP6, RELA, RELB, RELL1, RENBP, REPIN1, RER1, REST, RETREG2, REV1, REV3L, REXO1, REXO2, RFC1, RFC2, RFESD, RFK,
RFT1, RFX1, RFX3, RFX5, RFXAP, RGCC, RGL1, RGL2, RGP1, RGS14, RGS2, RGS9BP, RHBDF1, RHBDL1, RHEB, RHEBL1, RHNO1, RHOA, RHOF, RIC1, RIC8A, RIC8B, RIDA, RILP, RIMOC1,
RING1, RIOK1, RIOK2, RIOK3, RIT1, RITA1, RLF, RLIG1, RMC1, RMDN3, RMND1, RMP64, RNASE1, RNASEH1, RNASEH2A, RNASEH2B, RNASEH2C, RNASEK, RNASEK-C17orf49, RNF111, RNF115, RNF126, RNF138, RNF139, RNF141,
RNF146, RNF149, RNF151, RNF166, RNF168, RNF170, RNF181, RNF185, RNF19B, RNF2, RNF213, RNF216, RNF216P1, RNF32, RNF32-DT, RNF34, RNF38, RNF44, RNF5P1, RNF7, RNFT2, RNGTT, RNH1, RNMT, RNPEP,
RNPS1, RNU6ATAC, RO60, ROCK2, ROM1, ROMO1, RPA1, RPA2, RPAP3, RPF2, RPGR, RPGRIP1L, RPIA, RPL10, RPL13, RPL13A, RPL13AP5, RPL18, RPL18A, RPL19, RPL21, RPL21P28, RPL22L1, RPL23, RPL23A,
RPL24, RPL26L1, RPL27, RPL31, RPL32, RPL36, RPL36AL, RPL39L, RPL41, RPL7L1, RPL8, RPL9, RPLP1, RPLP2, RPN1, RPP14, RPP25, RPP30, RPP38, RPP38-DT, RPPH1, RPRD1B, RPS13, RPS14, RPS15,
RPS15A, RPS16, RPS19, RPS2, RPS26, RPS28, RPS29, RPS3, RPS6KA1, RPS6KA4, RPS6KB2, RPS6KL1, RPS7, RPS8, RPSA, RPTOR, RPUSD2, RPUSD4, RRAGB, RRAGC, RRAS, RREB1, RRM1, RRM2B, RRP1,
RRP12, RRP1B, RRP7A, RRP7BP, RRS1, RSAD1, RSBN1, RSL1D1, RSL24D1, RSPH14, RSPH3, RSPH6A, RSPRY1, RSRP1, RTEL1, RTEL1-TNFRSF6B, RTF1, RTF2, RTL10, RTL6, RTN3, RTN4R, RTRAF, RUBCN, RUFY2,
RUMY2, RUNDC1, RUNX3, RUSC1-AS1, RUVBL1, RWDD3, RXYLT1, S100A2, S100PBP, S1PR4, SACK1G, SACM1L, SAE1, SAFB, SAFB2, SAGE1, SAMD10, SAMD4B, SAMD8, SAMTOR, SAP25, SAP30, SAP30BP, SARAF, SARM1,
SARS1, SART1, SART3, SAT1, SAYSD1, SBDS, SBDSP1, SBK3, SBNO2, SC5D, SCAF1, SCAF11, SCAF4, SCAMP1, SCAMP2, SCAMP3, SCAMP4, SCAND1, SCAP, SCARB2, SCARNA16, SCARNA2, SCFD2, SCG3, SCLT1,
SCLY, SCN5A, SCN8A, SCN9A, SCNM1, SCO2, SCPEP1, SCRIB, SCRT1, SCYL1, SDCCAG8, SDE2, SDF2L1, SDF4, SDHA, SDHAF1, SDHAF3, SDHAP1, SDHC, SDHD, SDR39U1, SEC11C, SEC13, SEC14L1, SEC16A,
SEC22A, SEC23A, SEC23IP, SEC24A, SEC24B, SEC24B-AS1, SEC24D, SEC31A, SEC61A1, SEC61A2, SEC61B, SEC61G, SECISBP2, SECTM1, SEH1L, SEL1L, SELENOI, SELENOK, SELENOM, SELENOS, SEM1, SEMA6B, SENP2, SENP3, SENP3-EIF4A1,
SENP5, SEPT5-GP1BB, SEPTIN1, SEPTIN11, SEPTIN2, SEPTIN7P2, SEPTIN7P9, SERAC1, SERBP1, SERF2-C15ORF63, SERINC1, SERINC5, SERP1, SERPINB9, SERTAD1, SERTAD3, SESN1, SETD1A, SETD2, SETD3, SETD6, SETDB1, SETMAR, SF3A1, SF3A2,
SF3A3, SF3B1, SF3B2, SF3B5, SFN, SFR1, SFSWAP, SFT2D3, SFXN2, SFXN4, SGMS1, SGMS2, SGO1, SGPL1, SGSH, SGSM3, SGTA, SGTB, SH2B3, SH2D5, SH3BGR, SH3BP5L, SH3GL1, SH3TC1, SH3YL1,
SHARPIN, SHBG, SHC2, SHKBP1, SHLD2, SHMT1, SHPK, SHROOM1, SHTN1, SIAH2, SIDT2, SIGLEC17P, SIK1, SIK3, SIKE1, SIL1, SIPA1L3, SIRAL1, SIRT1, SIRT2, SIRT3, SIRT5, SIVA1, SKA1, SKA2,
SKAP2, SKIC3, SKIC8, SKP2, SLAIN2, SLBP, SLC10A3, SLC12A6, SLC12A7, SLC13A3, SLC14A2, SLC15A4, SLC16A1, SLC16A13, SLC16A6, SLC17A5, SLC19A1, SLC20A1, SLC20A2, SLC22A31, SLC22A4, SLC25A1, SLC25A10, SLC25A13, SLC25A14,
SLC25A16, SLC25A19, SLC25A23, SLC25A3, SLC25A31, SLC25A32, SLC25A33, SLC25A36, SLC25A38, SLC25A40, SLC25A42, SLC25A45, SLC25A46, SLC25A5, SLC25A5-AS1, SLC25A51, SLC25A53, SLC25A6, SLC26A1, SLC26A11, SLC26A2, SLC27A1, SLC27A4, SLC2A13, SLC2A5,
SLC2A8, SLC30A1, SLC30A5, SLC30A9, SLC31A1, SLC31A2, SLC33A1, SLC33A2, SLC35A4, SLC35A5, SLC35B1, SLC35B2, SLC35B3, SLC35B4, SLC35C1, SLC35D4, SLC35E1, SLC35E3, SLC35F5, SLC35F6, SLC35H1, SLC36A1, SLC37A3, SLC37A4, SLC38A1,
SLC38A2, SLC38A6, SLC38A7, SLC39A1, SLC39A10, SLC39A11, SLC39A13, SLC39A14, SLC39A8, SLC3A2, SLC43A1, SLC45A3, SLC45A4, SLC49A4, SLC4A2, SLC52A2, SLC52A3, SLC5A11, SLC60A2, SLC61A1, SLC66A1, SLC66A3, SLC67A1, SLC67A1-AS, SLC68A1,
SLC6A8, SLC6A9, SLC71A1, SLC71A2, SLC71A3P, SLC7A5P1, SLC7A5P2, SLC7A6, SLC7A6OS, SLC9A1, SLC9A8, SLC9B1, SLCO3A1, SLCO4A1, SLEAR, SLFN12, SLIRP-OT1, SLK, SLMAP, SLMO2-ATP5E, SLTM, SLX4, SLX9, SMAD5, SMAD5-AS1,
SMAD6, SMAD7, SMARCA4, SMARCAD1, SMARCD2, SMC3, SMC4, SMCHD1, SMCO4, SMCR8, SMG1, SMG5, SMG9, SMIM11, SMIM13, SMIM14, SMIM19, SMIM29, SMIM7, SMNDC1, SMPD3, SMPD4, SMU1, SMYD4, SNAI1,
SNAI3, SNAP29, SNAP47, SNAPC3, SNAPC4, SNAPC5, SNAPIN, SNAR-G1, SND1, SNF8, SNHG1, SNHG12, SNHG15, SNHG20, SNHG29, SNHG7, SNHG8, SNHG9, SNIP1, SNN, SNORA14B, SNORA16A, SNORA17A, SNORA17B, SNORA21,
SNORA24, SNORA26, SNORA44, SNORA50C, SNORA6, SNORA64, SNORA70, SNORA78, SNORA80B, SNORA84, SNORA9, SNORD104, SNORD105, SNORD110, SNORD12B, SNORD12C, SNORD139, SNORD15A, SNORD1C, SNORD25, SNORD26, SNORD27, SNORD28, SNORD29, SNORD38A,
SNORD38B, SNORD42B, SNORD44, SNORD46, SNORD49A, SNORD49B, SNORD55, SNORD58C, SNORD59A, SNORD59B, SNORD60, SNORD68, SNORD74, SNORD75, SNORD76, SNORD77, SNORD83A, SNRK, SNRNP48, SNRPA, SNRPC, SNRPD1, SNRPE, SNTA1, SNUPN,
SNW1, SNX1, SNX13, SNX14, SNX16, SNX17, SNX19, SNX2, SNX27, SNX3, SNX30, SNX5, SNX8, SNX9, SOAT1, SOCS2, SOCS3, SOCS4, SOCS5, SOD1, SOHLH1, SORT1, SOX8, SP100, SP5,
SP8, SPACA9, SPAG9, SPAST, SPATA12, SPATA2, SPATA24, SPATA2L, SPATA33, SPATA4, SPATA6, SPATA7, SPCS1, SPCS2, SPCS3, SPECC1, SPECC1L, SPG11, SPG21, SPHK1, SPHK2, SPI1, SPIRE2, SPMIP3, SPMIP8,
SPNS1, SPOCD1, SPPL2B, SPPL3, SPRING1, SPRR2A, SPRTN, SPRYD4, SPSB3, SPTBN5, SPTLC1, SPTLC2, SPTY2D1, SQSTM1, SRBD1, SRCIN1, SRD5A1, SREBF1, SREK1, SRF, SRFBP1, SRM, SRP68, SRP9, SRPRA,
SRRD, SRRM1, SRRM2, SRRM3, SRRT, SRSF10, SRSF11, SRSF2, SRSF8, SRSF9, SRXN1, SS18L1, SSB, SSBP1, SSNA1, SSR1, SSR3, SSR4, SSU72, SSX2IP, ST13, ST3GAL2, ST3GAL5, ST6GALNAC3, ST7,
ST7-AS1, ST7-OT4, ST7L, STAG2, STARD10, STARD7, STAT6, STAU1, STEEP1, STIP1, STK10, STK11IP, STK16, STK17A, STK17B, STK25, STK26, STK4, STK40, STMN1, STN1, STPG1, STRADB, STRBP, STRN,
STRN3, STT3A, STT3B, STUB1, STX12, STX17, STX18, STX1A, STX3, STX4, STX6, STX7, STX8, STXBP2, SUB1, SUDS3, SUFU, SUGP1, SUGP2, SUGT1P1, SUMF1, SUMF2, SUMO1P1, SUMO3, SUN2,
SUPT16H, SUPT3H, SUPT4H1, SUPV3L1, SURF1, SURF2, SURF6, SUSD6, SWI5, SYAP1, SYCE2, SYF2, SYMPK, SYN1, SYNCRIP, SYNGAP1, SYNGR2, SYNGR3, SYNGR4, SYNJ2, SYNRG, SYPL2, SYT3, SYT5, SYT7,
SZRD1, TACC3, TADA1, TAF10, TAF11, TAF12, TAF13, TAF1C, TAF1D, TAF3, TAF4B, TAF5, TAF5L, TAF6L, TAF8, TAF9, TAFAZZIN, TAGLN2, TAMM41, TANGO2, TAPT1, TARBP1, TARBP2, TARDBP, TARS1,
TARS3, TASOR2, TASP1, TATDN2, TBC1D13, TBC1D15, TBC1D17, TBC1D20, TBC1D22A, TBC1D2B, TBC1D5, TBC1D7, TBC1D8, TBCA, TBCB, TBCC, TBCCD1, TBCE, TBCEL, TBCK, TBK1, TBL1X, TBL3, TBP, TBPL1,
TBX1, TBX6, TCAIM, TCAP, TCEA1, TCEA2, TCEAL1, TCEAL8, TCEANC, TCEANC2, TCERG1, TCF25, TCF3, TCN2, TCP1, TCP11, TCTA, TCTN3, TDG, TDP1, TDRD7, TDRKH, TEAD1, TEAD3, TEDC1,
TEF, TEKT4P2, TEN1, TEN1-CDK3, TENT4A, TENT5B, TERF2, TET1, TEX10, TEX14, TFAP2A, TFAP4, TFDP1, TFE3, TFEB, TFIP11, TFPT, TGDS, TGFBRAP1, THAP11, THAP12, THAP4, THAP5, THAP6, THAP7,
THAP7-AS1, THAP8, THBS3, THEM4, THNSL1, THOC1, THOC3, THOC6, THOP1, THRAP3, THUMPD1, THUMPD3, THYN1, TIAL1, TIGAR, TIGD1, TIGD5, TIGD6, TIMCC, TIMELESS, TIMM10B, TIMM13, TIMM21, TIMM22, TIMM29,
TIMM44, TIMM50, TIMM8A, TIMM8B, TINF2, TIPARP, TIPARP-AS1, TIPE1, TIPIN, TIPRL, TJP1, TJP3, TKFC, TKTL2, TLCD1, TLCD3A, TLE3, TLE6, TLNRD1, TM2D2, TM4SF19, TM4SF19-DYNLT2B, TM7SF2, TM7SF3, TM9SF1,
TM9SF2, TM9SF3, TM9SF4, TMC8, TMED1, TMED10, TMED3, TMED4, TMED5, TMED9, TMEM102, TMEM106B, TMEM108, TMEM109, TMEM11, TMEM115, TMEM116, TMEM120A, TMEM120B, TMEM126B, TMEM127, TMEM128, TMEM129, TMEM130, TMEM131,
TMEM131L, TMEM134, TMEM141, TMEM143, TMEM144, TMEM147, TMEM14B, TMEM14C, TMEM150A, TMEM160, TMEM169, TMEM17, TMEM170A, TMEM170B, TMEM175, TMEM179B, TMEM183A, TMEM183BP, TMEM185B, TMEM187, TMEM191A, TMEM192, TMEM198, TMEM203, TMEM208,
TMEM214, TMEM219, TMEM222, TMEM230, TMEM231, TMEM232, TMEM237, TMEM250, TMEM258, TMEM273, TMEM38A, TMEM39A, TMEM41B, TMEM43, TMEM50B, TMEM52, TMEM53, TMEM59, TMEM62, TMEM63A, TMEM63B, TMEM64, TMEM65, TMEM69, TMEM79,
TMEM80, TMEM86A, TMEM94, TMEM9B, TMOD2, TMPPE, TMSB4X, TMTC3, TMUB1, TMUB2, TMX2, TMX2-CTNND1, TMX3, TNFAIP1, TNFAIP3, TNFAIP8, TNFRSF12A, TNFRSF13C, TNFRSF14, TNFRSF18, TNFRSF21, TNK2, TNKS, TNKS2, TNNC1,
TNNI3, TNPO2, TNS2, TOB1, TOE1, TOGARAM1, TOLLIP, TOM1, TOMM20, TOMM6, TOMM7, TONSL, TOP3A, TOP3B, TOPORS, TOR1AIP1, TOR1AIP2, TOR2A, TOR3A, TP53BP2, TP53INP1, TP53INP2, TPCN1, TPD52, TPD52L2,
TPGS1, TPGS2, TPH2, TPP1, TPP2, TPR, TPRG1L, TPT1, TPTEP1, TRA2B, TRADD, TRAF2, TRAF3IP2-AS1, TRAF4, TRAF7, TRAK2, TRAM1, TRAP1, TRAPPC10, TRAPPC12, TRAPPC13, TRAPPC14, TRAPPC2, TRAPPC2B, TRAPPC2L,
TRAPPC3, TRAPPC5, TRAPPC6A, TRAPPC8, TRIAP1, TRIB1, TRIB3, TRIM11, TRIM23, TRIM24, TRIM25, TRIM28, TRIM37, TRIM4, TRIM44, TRIM52, TRIM55, TRIM58, TRIM65, TRIM8, TRIP11, TRIP13, TRIP6, TRIR, TRMO,
TRMT1, TRMT10A, TRMT10C, TRMT11, TRMT112, TRMT2A, TRMT44, TRMT5, TRMT6, TRMT61A, TRMT61B, TRNP1, TRNT1, TRPC4AP, TRPM1, TRPM7, TRPV3, TRRAP, TRUB1, TRUB2, TSACC, TSC1, TSC2, TSEN2, TSEN54,
TSFM, TSKU, TSLIG1, TSLIG2, TSLIG3C, TSN, TSNARE1, TSNAXIP1, TSPAN17, TSPEAR-AS2, TSPYL1, TSPYL4, TSPYL6, TSR2, TSR3, TSSC4, TSTD2, TTC1, TTC13, TTC16, TTC19, TTC21B, TTC28-AS1, TTC3, TTC33,
TTC9B, TTI1, TTI2, TTLL11, TTLL12, TTLL4, TTLL5, TTYH3, TUBA1B, TUBA1C, TUBA4A, TUBA4B, TUBB2A, TUBB2B, TUBB3, TUBB4B, TUBB6, TUBE1, TUBG2, TUBGCP2, TUBGCP4, TUBGCP6, TUFM, TUG1, TUT7,
TWF1, TXLNA, TXLNG, TXN, TXNDC12, TXNDC5, TXNL1, TXNL4A, TXNRD2, TYMS, TYMSOS, TYRO3, TYW1, TYW1B, U2AF1, U2AF1L4, U2AF2, U2SURP, UAP1L1, UBA52, UBA6, UBAC1, UBAC2, UBAC2-AS1, UBALD1,
UBALD2, UBAP2, UBAP2L, UBC, UBE2B, UBE2D2, UBE2D3, UBE2D4, UBE2F, UBE2F-SCLY, UBE2H, UBE2I, UBE2J1, UBE2L3, UBE2N, UBE2Q1, UBE2R2, UBE2S, UBE2V1, UBE2V2, UBE3A, UBE3D, UBE4A, UBE4B, UBFD1,
UBL3, UBL4A, UBN1, UBN2, UBQLN1, UBQLN4, UBR1, UBR2, UBR4, UBR7, UBTD1, UBXN1, UBXN4, UBXN6, UBXN8, UCHL5, UCK1, UCKL1, UCP2, UEVLD, UFD1, UFL1, UFSP2, ULBP1, ULK3,
ULK4, UMPS, UNC79, UNC93B1, UNK, UNKL, UPF1, UPF2, UQCC2, UQCC5, UQCC6, UQCR11, UQCRC1, UQCRC2, UQCRFS1, UQCRH, URB2, URGCP, UROD, USF2, USH1G, USO1, USP14, USP16, USP2,
USP20, USP22, USP27X, USP28, USP31, USP32, USP36, USP42, USP45, USP48, USP49, USP5, USP6NL, USP8, USP9X, USPL1, UTP11, UTP14A, UTP15, UTP18, UTP20, UTP23, UTP25, UTP4, UVRAG,
UVSSA, UXT, VAC14, VAMP3, VAPA, VAPB, VASP, VAT1, VCPIP1, VCPKMT, VDAC1, VDAC2, VDAC3, VEGFA, VENTXP7, VGF, VILL, VIM, VIPR1, VIRMA, VKORC1, VMA12, VMA21, VMAC, VOPP1,
VPS11, VPS13A, VPS13C, VPS16, VPS18, VPS26A, VPS26B, VPS26C, VPS33A, VPS35, VPS35L, VPS37A, VPS37B, VPS37C, VPS41, VPS4B, VPS50, VPS53, VPS8, VRK1, VRK3, VSIG10L, VSTM4, VTA1, VTN,
VTRNA1-1, VTRNA1-2, VTRNA2-1, VWDE, WAPL, WARS1, WARS2, WASF2, WASHC2A, WASHC2C, WASHC4, WASHC5, WBP2, WBP2NL, WDFY1, WDHD1, WDPCP, WDR13, WDR17, WDR18, WDR25, WDR26, WDR27, WDR36, WDR4,
WDR43, WDR53, WDR6, WDR62, WDR7, WDR74, WDR75, WDR77, WDR81, WDR87, WDR88, WDR91, WDSUB1, WEE1, WFDC3, WHRN, WIPI1, WIPI2, WIZ, WNK1, WNT2B, WRAP73, WRN, WRNIP1, WSB1,
WSB2, WTAP, WWC2, WWC2-AS2, WWP2, XAB2, XIST, XKR9, XPNPEP1, XPNPEP3, XPO1, XPO4, XPO5, XPO6, XPOT, XRCC1, XRCC2, XRCC5, XRN1, XRN2, XRRA1, XXYLT1, XYLB, YAF2, YARS1,
YBEY, YBX1, YBX2, YDJC, YEATS4, YES1, YIPF2, YIPF6, YJU2B, YLPM1, YME1L1, YPEL1, YPEL5, YTHDC2, YTHDF1, YTHDF2, YTHDF3, YWHAB, YWHAG, YWHAQ, YY1, ZBED11, ZBED4, ZBED5, ZBED6,
ZBTB1, ZBTB14, ZBTB17, ZBTB2, ZBTB21, ZBTB24, ZBTB25, ZBTB35, ZBTB37, ZBTB40, ZBTB41, ZBTB43, ZBTB47, ZBTB48, ZBTB49, ZBTB5, ZBTB7A, ZBTB7B, ZC3H10, ZC3H11A, ZC3H13, ZC3H15, ZC3H18, ZC3H3, ZC3H4,
ZC3H8, ZC3HAV1, ZC4H2, ZCCHC14, ZCCHC24, ZCCHC3, ZCCHC4, ZCCHC7, ZCCHC8, ZCCHC9, ZCRB1, ZCWPW1, ZDHHC3, ZDHHC4, ZDHHC7, ZDHHC8, ZEB1, ZEB1-AS1, ZFAND2A, ZFAND2B, ZFAND3, ZFAS1, ZFAT, ZFP36L1, ZFP36L2,
ZFP64, ZFP69B, ZFP91, ZFP91-CNTF, ZFP92, ZFPL1, ZFPM1, ZFTRAF1, ZFX, ZFYVE1, ZFYVE19, ZFYVE26, ZFYVE28, ZGPAT, ZGRF1, ZKSCAN2, ZKSCAN5, ZMAT2, ZMYM1, ZMYM6, ZNF10, ZNF12, ZNF121, ZNF133, ZNF140,
ZNF143, ZNF146, ZNF160, ZNF165, ZNF169, ZNF174, ZNF18, ZNF180, ZNF181, ZNF184, ZNF189, ZNF2, ZNF200, ZNF202, ZNF207, ZNF212, ZNF213, ZNF215, ZNF219, ZNF222, ZNF224, ZNF225, ZNF227, ZNF229, ZNF23,
ZNF230, ZNF233, ZNF235, ZNF239, ZNF248, ZNF250, ZNF26, ZNF260, ZNF263, ZNF266, ZNF268, ZNF274, ZNF280A, ZNF280B, ZNF280D, ZNF282, ZNF292, ZNF3, ZNF304, ZNF317, ZNF318, ZNF32, ZNF322, ZNF324, ZNF324B,
ZNF331, ZNF333, ZNF335, ZNF337, ZNF33A, ZNF341, ZNF354A, ZNF354B, ZNF367, ZNF37A, ZNF37BP, ZNF384, ZNF398, ZNF414, ZNF420, ZNF425, ZNF426, ZNF428, ZNF432, ZNF436, ZNF436-AS1, ZNF444, ZNF445, ZNF446, ZNF449,
ZNF451, ZNF460, ZNF473, ZNF485, ZNF487, ZNF497, ZNF500, ZNF501, ZNF502, ZNF503, ZNF503-AS2, ZNF507, ZNF511, ZNF512, ZNF518A, ZNF526, ZNF527, ZNF540, ZNF543, ZNF547, ZNF554, ZNF561, ZNF562, ZNF565, ZNF567,
ZNF569, ZNF570, ZNF571, ZNF576, ZNF580, ZNF582, ZNF583, ZNF584, ZNF589, ZNF593, ZNF594, ZNF595, ZNF598, ZNF611, ZNF614, ZNF628, ZNF638, ZNF639, ZNF641, ZNF644, ZNF646, ZNF652, ZNF653, ZNF655, ZNF663P,
ZNF664, ZNF664-RFLNA, ZNF668, ZNF669, ZNF674, ZNF678, ZNF692, ZNF697, ZNF7, ZNF706, ZNF718, ZNF721, ZNF74, ZNF746, ZNF747, ZNF749, ZNF76, ZNF766, ZNF767P, ZNF77, ZNF771, ZNF775, ZNF777, ZNF778, ZNF782,
ZNF783, ZNF786, ZNF789, ZNF79, ZNF799, ZNF805, ZNF808, ZNF815P, ZNF816, ZNF816-ZNF321P, ZNF823, ZNF830, ZNF837, ZNF839, ZNF84, ZNF843, ZNF845, ZNF862, ZNF883, ZNF890P, ZNF93, ZNFX1, ZNG1B, ZNHIT2, ZNHIT6,
ZNRD2, ZNRF2, ZNRF3, ZP3, ZSCAN21, ZSCAN22, ZSCAN29, ZSCAN32, ZSWIM6, ZSWIM7, ZXDC, ZYX, ZZEF1, ZZZ3
